endometrial
Homo sapiens, Harmonizome dataset GeneRIF Biological Term Annotations

Set type: biological term
Association: gene-biological term associations from literature-supported statements describing functions of genes
Measurement: association by literature curation

Genes (806):
AATF ABCB1 ACE ACKR3 ADAM19 ADAMTS1 ADH1A ADIPOQ ADIPOR1 ADIPOR2 ADM ADRB3 AGER AGR2 AHR AHSP AKR1B10 AKR1C1 AKR1C3 AKT1 AKT2 ALCAM AMACR ANG ANGPT1
ANGPT2 ANK2 ANXA2 ANXA4 APBA2 APC APOA1 APOE AQP1 AQP2 AR ARID1A ARMC3 ARSA ARTN ASPH ATAD2 ATF6 ATM ATP2B1 ATP6V0A2 ATR AURKB BAG1 BAX
BCL2 BCL2L1 BDKRB1 BDKRB2 BHLHE41 BID BIRC2 BIRC5 BMI1 BMP2 BRAF BRCA1 BRCA2 BSG BUB1 C19orf33 C3 CALB2 CALCA CALD1 CALR CAPN1 CAPN5 CAPN7 CASC2
CASP7 CASP8 CAV1 CAVIN3 CBR1 CCL11 CCL17 CCL19 CCL2 CCL20 CCL21 CCL25 CCL4 CCL5 CCN1 CCN2 CCNA2 CCNB1 CCND1 CCND3 CCNE1 CCNG1 CCR1 CCR2 CCR5
CCR9 CD24 CD34 CD44 CD55 CD82 CDC25B CDH1 CDH13 CDK1 CDK6 CDK8 CDKN1A CDKN1B CDKN2A CDX2 CEACAM1 CEACAM5 CEBPB CFLAR CFTR CGA CGB3 CGRRF1 CHAF1B
CHEK2 CHI3L1 CHTF18 CIDEA CIP2A CIRBP CLDN3 CLDN4 CNR1 CNR2 COL17A1 COL18A1 COMT CRABP2 CREB1 CRH CRHR1 CRHR2 CRIPTO CRP CSF1 CSNK2B CTCF CTNNB1 CTNNBIP1
CTSB CTSD CTSG CTSV CX3CL1 CXADR CXCL1 CXCL10 CXCL11 CXCL12 CXCL2 CXCL5 CXCL6 CXCL8 CXCR1 CXCR2 CXCR4 CYP11A1 CYP17A1 CYP19A1 CYP1A1 CYP1B1 CYP27A1 CYP27B1 CYP2C19
CYP2D6 CYP2R1 CYP3A4 DACH1 DAPK1 DCC DDIT3 DDR1 DDX3X DFFA DHRS2 DICER1 DKK1 DKK3 DLD DLL4 DMBT1 DNMT1 DPP4 DROSHA DUSP2 DUSP6 EBAG9 EFNA1 EGF
EGFR EIF2AK2 EIF4EBP1 ELAPOR1 ELAVL1 ELK1 EMP2 EMX2 ENG ENTPD1 EP300 EPAS1 EPCAM EPHA2 EPO EPOR ERAP1 ERBB2 ERBB3 ERBB4 ERCC1 ESCO1 ESR1 ESR2 ESRRA
ESRRB ESRRG ETS1 ETV5 EZH2 EZHIP EZR F11R F12 F2R F2RL1 FABP5 FAS FASLG FASN FBLN1 FBXW7 FGF1 FGF2 FGF9 FGFR2 FHIT FLT1 FLT4 FOLH1
FOS FOXA1 FOXA2 FOXC1 FOXO1 FOXO3 FOXP1 FOXP3 FSCN1 FST FSTL1 FSTL3 FTO FUT4 GAB1 GALR1 GATA2 GATA3 GATA4 GATA6 GCNT1 GDF15 GGT1 GH1 GHRH
GHRHR GHRL GJA1 GJB2 GLI1 GLI2 GLI3 GLO1 GNRH1 GNRH2 GNRHR GNRHR2 GPER1 GPX3 GSK3B GSTM1 GSTP1 GSTT1 HAAO HAND2 HAS1 HAS2 HAS3 HBEGF HCRTR2
HDAC1 HDAC2 HDAC3 HDAC4 HDGF HGF HHEX HIF1A HILPDA HINT2 HMGA2 HMMR HNF1A HNF1B HOPX HOTAIR HOXA10 HOXA11 HOXB13 HP HPSE HRAS HSD17B1 HSD17B2 HSD17B7
HSD3B2 HSPA5 HSPE1 HTRA1 HTRA2 HTRA3 HYAL1 HYAL2 ICAM1 IDO1 IFNG IFNGR1 IGF1 IGF1R IGF2 IGF2BP3 IGFBP1 IGFBP3 IGFBP7 IGFBPL1 IHH IL10 IL11 IL11RA IL13
IL17A IL18 IL18BP IL1A IL1B IL1R1 IL1R2 IL1RN IL4 IL6 INHA INHBA INHBC INHBE INSR IPO13 IRS1 IRS2 ITGA1 ITGA2 ITGA3 ITGA4 ITGA5 ITGA6 ITGAV
ITGB1 ITGB3 ITGB6 JAG1 JAK1 JAZF1 JUN JUP KAT2B KCNK2 KCNK3 KCNN3 KCNN4 KDM4A KDR KEAP1 KIR2DL3 KIR3DL1 KISS1 KISS1R KIT KLF11 KLF12 KLF9 KLK4
KLRD1 KRAS KRT19 KRT5 KRT7 KSR1 L1CAM LAMC2 LAPTM4B LCN2 LEF1 LEFTY1 LEFTY2 LEP LEPR LGALS1 LGALS3 LGALS7 LGR5 LHCGR LHX1 LIF LIMS1 LINC-ROR LINCMD1
LLGL1 LOXL1 LPAR1 LRG1 LRP1 LTF MAD2L1 MALAT1 MAOA MAP2K4 MAP3K8 MAPK1 MAPK3 MAPK8 MBTD1 MC4R MCAM MDK MDM2 MECP2 MEIS1 MET MFGE8 MGMT MICA
MIF MIR100 MIR106B MIR125B1 MIR125B2 MIR129-2 MIR130B MIR134 MIR145 MIR148A MIR152 MIR155 MIR181A1 MIR193A MIR194-1 MIR195 MIR199A1 MIR199B MIR200A MIR200B MIR200C MIR204 MIR205 MIR21 MIR22
MIR222 MIR27A MIR30C1 MIR31 MIR337 MIR34B MIR503 MIR9-1 MIR98 MIR99A MKI67 MLH1 MLH3 MME MMP1 MMP12 MMP14 MMP2 MMP26 MMP27 MMP3 MMP7 MMP9 MRE11 MSH2
MSH6 MSI1 MSLN MST1 MT-CO1 MT1E MTA1 MTA3 MTDH MTHFR MTOR MUC1 MUC16 MUC2 MUC5AC MUC5B MUC8 MUTYH MYC MYOCD NACC1 NANOG NAPSA NCOA1 NCOA2
NCOA3 NCOR1 NDRG1 NEWENTRY NFE2L2 NFKB1 NGF NGFR NKX2-1 NME1 NODAL NOTCH1 NPM1 NPTX1 NR0B1 NR1D1 NR1I2 NR4A1 NR5A1 NR5A2 NT5E NTN1 NTRK1 NTRK2 NUP88
OGG1 OGT OTUB1 OVGP1 P2RX7 P2RY14 PAEP PAK1 PAK4 PAPPA PAPSS1 PARK7 PARP1 PAWR PAX2 PAX8 PCNA PCSK5 PDGFA PDGFD PDGFRA PDGFRB PDPN PEBP1 PEBP4
PELP1 PEPD PF4 PFKFB3 PGR PGRMC1 PHB2 PHF1 PIAS1 PIK3CA PIK3CG PIK3R1 PLA2G4C PLAU PLAUR PLD1 PLK1 PLXNB1 PMS2 PNOC POGLUT1 POLD1 POLE PON1 PON2
POSTN POT1 POU5F1 PPARA PPARG PPARGC1A PPIA PPP2R1A PRG1 PRKAR1A PRKCA PRKCD PRL PROK1 PROK2 PROKR1 PROKR2 PROM1 PTEN PTENP1 PTGER2 PTGFR PTGS2 PTK2 PTP4A3
PTTG1 PTX3 RAB11FIP1 RAC1 RAD51 RAF1 RAPGEF3 RAPGEF4 RARB RASSF1 RB1 RBMXL2 RCAN1 RCAN2 RCAN3 RDH16 RELA RET RHOA RICTOR RLN1 RLN2 RNF43 ROCK2 RPL22
RPS6KA6 RUNX1 RUNX3 RXFP1 RXFP3 S100A11 S100A4 S100A8 S100A9 S100P SALL4 SCGB1A1 SCGB2A1 SCGB2A2 SCRIB SCUBE2 SDC1 SELL SERPINA12 SERPINA3 SERPINB2 SERPINB5 SERPINE1 SERPINF1 SF1
SFN SHBG SHH SIRT1 SKP2 SLC22A16 SLC22A17 SLC22A2 SLC22A3 SLC29A2 SLC29A4 SLC2A1 SLC2A3 SLC2A4 SLC39A6 SLC7A5 SLCO2A1 SLPI SMAD4 SMAD7 SMARCE1 SNAI1 SNCG SOD1 SOD2
SOX2 SOX4 SOX7 SOX9 SP1 SP3 SPA17 SPAG9 SPARC SPINT1 SPINT2 SPOP SPP1 SPRY2 SRC SRD5A2 SREBF1 ST14 STAR STAT3 STAT5A STK11 STMN1 STOML2 STS
SUFU SULT1A1 SULT1E1 SULT2B1 SUZ12 TACR1 TARP TBX21 TCF7L2 TERF2IP TERT TES TET2 TFF3 TGFB1 TGFB1I1 TGFB2 TGFB3 TGFBR3 TGM2 THBS1 TIMP1 TIMP2 TIMP3 TIMP4
TKTL1 TLR3 TLR4 TLR5 TNF TNFAIP6 TNFAIP8 TNFRSF10C TNFRSF12A TNFRSF6B TNFSF10 TNFSF12 TOPBP1 TP53 TP63 TRA2B TRIM25 TRO TRPC1 TRPM2 TRPV6 TSC2 TSLP TSNAX TTF1
TUBB3 TWIST1 TYMP TYMS UBE2C UCN UGT1A1 UGT2B17 UGT2B7 USF1 VCAM1 VCAN VEGFA VEGFB VEGFC VEGFD VHL VIM VTCN1 WFDC2 WNT10B WNT7A WT1 WWOX XIAP
XRCC1 YTHDC1 YWHAE YY1 ZBTB16 ZEB1
